ZNF540 (zinc finger protein 540)
Homo sapiens, ChEA3 tissue library, hematopoietic

Content: genes co-expressed with the factor in samples of this tissue

Co-expressed genes (300):
AC026954.6, RP4-798A17.5, CYCSP5, RPL23AP36, EIF4A2P2, GAPDHP59, ZC2HC1C, RP11-807E13.3, TMEM86A, ZNF852, CYCSP24, BPIFB5P, RPL26P35, RP11-301M17.1, EPHX2, TYRO3P, POT1, DDX18P5, MTND1P9, DNM3, NUDT6, RP11-438N5.2, FABP3P2, CTA-246H3.8, LDAH,
CYB5R5, RP11-136I13.2, RP11-118E9.1, RP11-115A15.4, AC009120.8, RP4-738P15.4, ZNF702P, C5orf52, KRT125P, CCDC185, RP4-612B15.2, PRR23B, RP4-592A1.4, RP11-440J4.2, RP11-180P8.5, MYL6P3, SGO1, RP11-204C16.4, RP11-624D20.1, RP11-173A6.2, OR2W4P, RP11-235D19.2, LINC02693, NYAP2, ARSH,
OR2AO1P, FUCA1P1, RPL7P42, XXBAC-BPGBPG24O18.1, RP11-14N4.1, PTGES3L, AL590763.5, RP11-93H10.1, C7orf33, SOCS2P2, NMNAT1, RP11-849H4.2, LRRC40, CCDC28A-AS1, PTPRB, F13B, RP11-626I20.1, RP11-321E2.2, TMPRSS7, MYCBP, BMP8A, BAIAP2L1, ZNF627, CCDC144CP, PARG,
RP11-548K12.1, AC009963.5, KRIT1, RALGPS1, PNLIPP1, APELA, UNC5D, PINLYP, SEH1L, SIGLEC27P, NOAZFP, TACC1P1, SLC16A4, LRRC34P1, CTD-2045M21.1, NUPR1, AL691477.1, PSMB11, ACSM2B, NBPF15, FAM220CP, RP11-471N19.1, RP11-507K13.6, CTC-539A10.7, MAGEE1,
KCNK4, KRT222, FOXP2, DUXAP9, SEC23A, CEP72, ARHGAP15, RP11-149P14.1, ZNF525, MAP1A, RPS6KL1, TEX13C, ZNF346, ITK, NEXMIF, FAR2P4, TSC1, TARBP1, RPL12P28, MARCHF1, LA16C-60G3.8, LDHC, TMPRSS11D, COG1, CYP4F62P,
KCNA1, AC156455.2, TPMTP4, ZNF462, MARCKSL1P2, ZNF813, TNR, HAGHL, CFAP69, BEND7, AC144838.2, RP11-536C10.12, FGFR1OP2P1, PPM1D, BAZ2B, RP11-313C15.2, TP53TG3GP, STAP2, AACS, SERPINA5, RP3-481F12.1, CALM1P2, RP11-212J19.1, TCP11X3P, RP3-431P23.2,
PKNOX1, KRT20, SCRG1, ZNF674, MORN4, CADPS, ZNF320, TMEM79, CTC-444N24.9, ANKRD23, FAM166AP1, ZFP41, SETMAR, P4HA2, FAM174B, AVIL, RP11-467J12.3, LRRC17, CTRC, MAGEE2, KCNA2, EVI5L, RAD51D, MYO15A, RP1-263J7.2,
AC011380.8, DUOXA1, PCDHA9, AJAP1, LRAT, ZDHHC4, FAM153CP, CTD-2085J24.5, KCNG4, CYP4F8, DMBX1, KPNA1, FPGT-TNNI3K, SCGB2A1, STX1B, CASR, LRRN4CL, MSRB2, GDNF, KIR3DX1, CTD-2319I12.10, CTB-134H23.2, PTGIR, TAFA1, NDUFAF6,
RP11-271K11.5, NKAP, RP11-497H16.7, SBF1P1, SSTR2, SLC3A1, ZFAND4, ZNF658, FAAP20, OSBPL7, SLC25A21, CEP164P1, A2ML1, PIF1, STK3, PLEKHH1, WDR72, AURKC, RP11-552J9.12, FBXO27, PTGR2, ABTB2, EME2, FBXO48, GID4,
PTPN3, ALPK1, NMRK1, UCMA, RP11-696F10.1, CTD-3187F8.15, CATSPERG, ZNF625, AP4S1, APBA3, CTB-50L17.14, USHBP1, ZMYM3, MGAT4EP, TFAP4, CTD-2028E8.1, DRD5P2, OR7D2, KRT26, C8orf34, RP11-528A10.2, SLC22A11, NR1I3, AGBL2, NICN1,
ZNF774, PKD1L2, CHST6, DACT3, RP11-231P20.2, SHISA9, RPL23AP95, FAM3A, RP13-130D24.1, SOX13, SKA2, TTPA, ZNF681, OOSP1P2, ANKRD45, DORIP1, RPL31P49, GGT8P, AP000797.2, PGM5P2, PABPC1P8, RP11-440L16.1, SOX5, CTD-2623N2.3, GLRX,
ZNF10, FAM9B, POLI, C12orf60, P2RY6, GNE, GDI2P2, CEP126, TSPY8, DENND4A, TLK1P1, HNRNPA1P11, MTND1P10, FSCB, KRT18P4, DLK2, MYORG, PLG, ZKSCAN7, RSPH10B, ABCC3, AC000367.1, OR4D5, RSPH10B2, TSPAN10
